Disease: Hypertension, Early-Onset, Autosomal Dominant, with Severe Exacerbation in Pregnancy
Species: Rattus norvegicus
Database: Rat Genome Database disease ontology annotations
Identifier: DOID:9002298
Synonyms: HYPERTENSION, EARLY-ONSET, AUTOSOMAL DOMINANT, WITH EXACERBATION IN PREGNANCY; PSEUDOHYPERALDOSTERONISM TYPE 2
Parent terms: is a hypertension
Evidence codes: ISO sequence orthology

Genes annotated directly (1):
- Nr3c2 (nuclear receptor subfamily 3, group C, member 2): ISO from CTD; ISO from OMIM; ISO from ClinVar PMID:16611713
